Organism: Homo sapiens
Source: Rat Genome Database disease ontology annotations
Evidence codes: IAGP association of genotype and phenotype

Genes annotated directly (1):
- PIGA (phosphatidylinositol glycan anchor biosynthesis class A): IAGP from ClinVar; IAGP from OMIM; IAGP from ClinVar PMID:10087994; 10 more

Disease: multiple congenital anomalies-hypotonia-seizures syndrome 2
A multiple congenital anomalies-hypotonia-seizures syndrome that is characterized by X-linked recessive inheritance of dysmorphic features, neonatal hypotonia, myoclonic seizures and variable abnormalities involving the central nervous, cardiac, and urinary systems that has material basis in mutation in the PIGA gene on chromosome Xp22.
Identifier: DOID:0080139
Synonyms: DEE20; developmental and epileptic encephalopathy 20; early infantile epileptic encephalopathy 20; EIEE20; glycosylphosphatidylinositol biosynthesis defect 4; GPIBD4
Parent terms: is a early infantile epileptic encephalopathy; is a X-linked recessive disease; is a multiple congenital anomalies-hypotonia-seizures syndrome; is a developmental and epileptic encephalopathy
